Organism: Bos taurus
Source: Gene Ontology annotations
Aspect: biological process
Evidence codes: IEA electronic annotation

Genes annotated directly (1):
- CTSS (cathepsin S): involved in, IEA

GO term: basement membrane disassembly
The controlled breakdown of the basement membrane in the context of a normal process such as imaginal disc eversion.
Identifier: GO:0034769
Parent terms: is a extracellular matrix disassembly; is a basement membrane organization
